Organism: Mus musculus
Source: Enrichr library ENCODE TF ChIP-seq 2015
Set type: target genes near binding peaks of a transcription factor in ChIP experiments
Resource: http://genome.ucsc.edu/ENCODE/downloads.html

Genes (1986):
0610009L18Rik, 0610038B21Rik, 1110065P20Rik, 1500015L24Rik, 1600020E01Rik, 1700001K19Rik, 1700012D01Rik, 1700012I11Rik, 1700013G24Rik, 1700018L02Rik, 1700034P13Rik, 1700045H11Rik, 1700065J18Rik, 1700108F19Rik, 1700123M08Rik, 1700123O20Rik, 1810008I18Rik, 1810010H24Rik, 1810019D21Rik, 1810021B22Rik, 1810062G17Rik, 2210409D07Rik, 2210416O15Rik, 2310011J03Rik, 2310015A10Rik,
2310020H05Rik, 2310034G01Rik, 2310043L19Rik, 2410006H16Rik, 2500004C02Rik, 2610016A17Rik, 2610206C17Rik, 2810013P06Rik, 2810025M15Rik, 2810433D01Rik, 2900026A02Rik, 4632428C04Rik, 4831440E17Rik, 4833417C18Rik, 4833418N02Rik, 4921504E06Rik, 4921524J17Rik, 4921525O09Rik, 4921531C22Rik, 4930405A21Rik, 4930426L09Rik, 4930429F11Rik, 4930447K03Rik, 4930509E16Rik, 4930539J05Rik,
4930577N17Rik, 4930578M01Rik, 4930581F22Rik, 4930593A02Rik, 4931440P22Rik, 4932412D23Rik, 4933407G14Rik, 4933417D19Rik, 4933417O13Rik, 4933421O10Rik, 4933431G14Rik, 4933433G15Rik, 5031425E22Rik, 5031439G07Rik, 6430548M08Rik, 6430706D22Rik, 8030423F21Rik, 8430429K09Rik, 9030612E09Rik, 9230116N13Rik, 9330111N05Rik, 9330151L19Rik, 9530052E02Rik, A130010J15Rik, A530013C23Rik,
A730017L22Rik, A830052D11Rik, A930001C03Rik, A930003A15Rik, AA415398, Aamdc, Aars2, Aatk, Abcd3, Abhd1, Abhd10, Abhd16a, Abhd2, Abhd8, Abi2, Acadl, Acat1, Acbd3, Acbd4, Acin1, Acsl1, Acsl3, Acsl4, Acta1, Acta2,
Actb, Actg1, Actn1, Actn3, Actr2, Actr3, Adamts17, Adamts2, Adamtsl2, Adarb1, Adcy8, Adcy9, Adgre5, Adgrg1, Adgrg3, Adgrl3, Adipor1, Adnp, Adnp2, Ado, Adpgk, Adss1, Aebp2, Afdn, Aff4,
Agap1, Agap3, Ago2, Agpat3, Agtrap, Ahctf1, Ahdc1, Ahi1, Ahnak, Ahr, AI314180, AI467606, Aif1l, Ajuba, Ak3, Akain1, Akap10, Akap11, Akap13, Akap9, Aknad1, Alcam, Alg5, Alg6, Altre,
Alyref2, Amdhd2, Amfr, Amigo1, Amotl2, Angptl2, Angptl4, Angptl6, Ank, Ankef1, Ankib1, Ankrd1, Ankrd11, Ankrd16, Ankrd17, Ankrd2, Ankrd23, Ankrd44, Ankrd50, Antxr2, Anxa5, Anxa6, Ap4s1, Ap5m1, Apbb1,
Apbb2, Apc, App, Appl1, Arf4, Arfgef1, Arfip1, Arfrp1, Arglu1, Arhgap10, Arhgap24, Arhgap28, Arhgap39, Arhgdig, Arhgef10, Arid1a, Arid2, Arid5a, Arl15, Arl4a, Arl6ip6, Armcx1, Arsj, Arv1, Arx,
Asah1, Asap3, Asb10, Asb2, Asb5, Ascl5, Asic4, Aspscr1, Astl, Asxl1, Atcayos, Atf1, Atf3, Atf4, Atg101, Atg13, Atg16l2, Atg3, Atl1, Atp11a, Atp1a1, Atp2a1, Atp2a2, Atp2b1, Atp5f1a,
Atp5f1b, Atp5me, Atp5pd, Atp6v1a, Atp6v1g2, Atpaf2, Atrn, Atxn1, AU021063, Aup1, AW549877, Azi2, Azin1, B230219D22Rik, B230312C02Rik, B230319C09Rik, B330016D10Rik, B3galt4, B4galt1, B4galt7, Baalc, Bag1, Bag3, Bahd1, Basp1,
Bbln, BC005624, BC020402, BC024582, BC026590, BC029214, BC065397, Bcap29, Bcar1, Bcar3, Bcas3, Bcat2, Bcl7a, Bcl7c, Bhlhe41, Bid, Bin1, Bin3, Birc6, Blnk, Bloc1s1, Bmf, Bmp2k, Bmp8a, Bnc2,
Bok, Bola3, Brd1, Brd2, Brwd1, Bsg, Btaf1, Btbd17, Btbd2, Btg1, Bvht, C030007H22Rik, C030037D09Rik, C130083M11Rik, C1galt1, C1qb, C2cd5, C530044C16Rik, C630043F03Rik, Cables1, Cacna1s, Cacnb1, Cacng1, Cahm, Calm1,
Calm3, Calml4, Camk2d, Camk2n2, Camsap1, Cand2, Capn1, Capn2, Caprin1, Capza1, Capza2, Carhsp1, Carmn, Casd1, Cav3, Cavin3, Cbfa2t3, Cc2d1b, Ccar1, Ccdc134, Ccdc141, Ccdc146, Ccdc88a, Ccdc9b, Ccn1,
Ccn4, Ccne2, Ccnl1, Ccnl2, Ccno, Ccsap, Cct4, Cd109, Cd151, Cd276, Cd2ap, Cd63, Cd82, Cdc25b, Cdc34, Cdc42, Cdc42bpg, Cdc42ep1, Cdc42ep3, Cdca2, Cdh13, Cdh15, Cdh2, Cdk13, Cdk17,
Cdk4, Cdk5r1, Cdk7, Cdk9, Cdkl2, Cdr2l, Cdv3, Cebpb, Cecr2, Celsr3, Cep152, Cep170b, Cep72, Cep95, Cfap52, Cfap58, Cfap97d2, Cgnl1, Cgrrf1, Chac1, Chaserr, Chd3, Chd9, Chgb, Chid1,
Chka, Chmp4b, Chmp5, Chrd, Chrna1, Chrnb1, Chrnd, Chrng, Ciapin1, Cirbp, Cisd2, Clec2d, Clic4, Clip3, Cluh, Cmbl, Cmpk1, Cmpk2, Cnih3, Cnn2, Cnn3, Cnnm3, Cnnm4, Cntrob, Cobl,
Cobll1, Cog6, Col16a1, Col5a3, Col6a2, Colgalt1, Commd2, Commd7, Cop1, Copb1, Coprs, Cops6, Coq4, Coq9, Coro6, Cotl1, Cox4i1, Cox5a, Cox8b, Coxfa4, Cpap, Cpne5, Cpq, Cpsf6, Cradd,
Crat, Crh, Crip2, Crnde, Cry2, Cryab, Cryzl1, Csnk1a1, Csrnp1, Ctbp1, Ctdsp2, Ctf1, Ctif, Ctnna1, Ctnnb1, Ctxn3, Cuedc1, Cul1, Cxxc5, Cyb5r3, Cyp1b1, Cystm1, D030056L22Rik, D5Ertd579e, D930032P07Rik,
D930048N14Rik, Dag1, Dazap1, Dbndd1, Dbndd2, Dcaf5, Dcaf6, Dcaf8, Dclre1a, Dclre1c, Dcp1b, Ddah1, Ddit4, Ddost, Ddr1, Ddx11, Ddx5, Ddx50, Ddx59, Deaf1, Degs1, Dennd1b, Dennd2b, Des, Dgat1,
Dgke, Dgkz, Dhcr24, Dhx16, Dhx32, Diaph2, Disp2, Dap3, Dmac2l, Dmp1, Dmpk, Dmrt2, Dmxl1, Dnaaf2, Dnaja2, Dnajb1, Dnajb12, Dnajb14, Dnajb5, Dnajb9, Dnajc10, Dnajc14, Dnajc21, Dnajc7, Dnase1l3,
Dnmt3a, Dnmt3b, Dock8, Dok7, Dop1b, Dpcd, Dpysl2, Drc10, Dst, Dstyk, Dtna, Dtwd1, Dusp1, DUSP13, Dusp2, Dusp3, Dusp5, Dync1li2, Dyrk1b, E030011O05Rik, E230016M11Rik, E2f2, E2f3, E2f4, E2f7,
Echdc1, Edem2, Edf1, Eef1a1, Eef1d, Eef2, Eef2k, Egln3, Egr1, Egr2, Ehbp1l1, Ei24, Eif4a2, Eif4ebp1, Eif4g2, Eif5, Eif5b, Elf1, Ell2, Elp1, Emc8, Emid1, Eml1, Enah, Enc1,
Endod1, Eno1, Eno1b, Eno3, Entr1, Epb41l4b, Epc2, Epcip, Epha7, Ephb2, Epor, Eps8l2, Erbb3, Ercc4, Eri3, Erlin1, Erln, Ern1, Ero1a, Errfi1, Esco1, Esrp2, Esyt1, Etf1, Erf, Etv5,
Evi2a, Evi2b, Exoc3l, Exoc5, Exoc6, Exosc8, Exosc9, Ext1, Ext2, F2, Fads3, Faf1, Fam110a, Fam162a, Fam168b, Fam171a2, Fam171b, Fam185a, Fam20c, Fam241a, Fam3c, Fam53c, Fam98a, Fance, Fancm,
Fank1, Farp2, Fbh1, Fbn1, Fbp2, Fbxl15, Fbxl3, Fbxo21, Fbxo36, Fbxw4, Fbxw7, Fchsd2, Fdft1, Fech, Fem1c, Fermt2, Fgd6, Fgf11, Fgf21, Fgf9, Fgfr3, Fitm1, Fkbp10, Fkbp1a, Fkbp2,
Fkbp3, Fkbp4, Fkbp5, Fmn1, Fn3k, Fndc3a, Fndc3b, Fndc5, Fosl2, Foxj3, Foxk2, Foxm1, Foxn2, Foxo3, Foxo6, Foxred2, Fpgs, Fra10ac1, Frmd5, Frmd6, Frmpd1, Fth1, Ftl1, Fundc2, Fus,
Fut1, Fxr1, Fyn, G0s2, G3bp1, Gabpb1, Gadd45a, Gadd45b, Gadd45g, Galk1, Galnt1, Galnt10, Galnt11, Galnt6, Gamt, Gars1, Gatc, Gatm, Gcn1, Get4, Gfra1, Ghr, Gid4, Gigyf2, Glipr2,
Glis3, Glra1, Gltp, Gm10069, Gm10432, Gm10510, Gm10516, Gm10548, Gm10549, Gm10638, Gm10804, Gm11190, Gm11696, Gm13031, Gm13032, Gm14092, Gm14137, Gm14635, Gm15706, Gm17455, Gm17762, Gm17769, Gm17801, Gm19510, Gm1968,
Gm19705, Gm20337, Gm20605, Gm2093, Gm3230, Gm4285, Gm4532, Gm4890, Gm5084, Gm5105, Gm527, Gm5464, Gm5468, Gm5475, Gm5547, Gm5617, Gm5627, Gm6277, Gm6994, Gm829, Gm8883, Gm9767, Gm9958, Gna13, Gnao1,
Gnb1, Gnb5, Gng5, Gorasp2, Gpbp1, Gpc1, Gpd1l, Gpr132, Gpr146, Gpr20, Gprasp3, Gprc5c, Gpx4, Grb2, Grin1os, Grsf1, Gsdmd, Gsn, Gspt1, Gss, Gt(ROSA)26Sor, Gtf2a1, Gtf2b, Gtf2e2, Gtpbp1,
Gusb, H1f0, H2-DMa, H3f3b, H4c14, H6pd, Hacd1, Hapstr1, Harbi1, Has2, Hdac11, Hdac2, Hdgfl2, Heatr5a, Hectd1, Hectd3, Herc3, Herpud2, Hes1, Hes6, Hexd, Hibadh, Hid1, Hif1a, Hilpda,
Hint3, Hipk3, Hira, Hivep2, Hk1os, Hmgcr, Hmgn2, Hmox1, Hnrnpa0, Hnrnph3, Hnrnpl, Hnrnpu, Homer1, Hrc, Hs1bp3, Hs2st1, Hs6st1, Hsd11b2, Hsp90aa1, Hsp90ab1, Hspa12a, Hspa4l, Hspb2, Hspb3, Hspg2,
Htr2b, Htra1, Htra2, Hycc1, Iba57, Id1, Ier2, Ier5l, Iffo1, Ifi202b, Ifngr1, Igtp, Ikzf1, Il17c, Il17d, Il21r, Il6st, Ilkap, Ing1, Ing2, Inha, Inka2, Insig1, Ints1, Ipmk,
Ipo4, Iqsec1, Irf2bp2, Irs2, Irx5, Itfg1, Itga6, Itga7, Itgav, Itprid2, Itsn1, Itsn2, Ivns1abp, Jag2, Jak1, Jak2, Jam2, Jph1, Jpx, Jsrp1, Junb, Kansl1l, Kat14, Kat6a, Kcnh2,
Kcnh3, Kcnip2, Kcnk13, Kctd11, Kctd2, Kctd7, Kctd9, Kdelr3, Kdm1b, Kdm2a, Kdm3b, Khdc4, Khdrbs3, Kif13a, Kif13b, Kif16b, Kif1b, Kiz, Klc1, Klf10, Klf11, Klf13, Klf3, Klf6, Klf7,
Klf9, Klhl17, Klhl21, Klhl22, Klhl30, Klhl31, Klhl40, Klhl41, Klhl8, Klk11, Klk15, Mafa, Kmt2c, Kmt2e, Kmt5b, Kpna3, Kpnb1, Kras, Kremen2, Krit1, Krt8, Krt80, Krtap1-3, Krtap1-4, Krtap1-5,
Krtap10-33, Krtap16-1, Krtap4-16, Krtap4-2, Krtap4-25, Krtap4-26, Krtap4-7, Krtap9-21, Krtap9-3, Krtap9-5, L2hgdh, Lama2, Lama5, Lamp1, Lamtor2, Large1, Larp1b, Lats1, Lats2, Ldha, Ldlrad3, Lefty1, Lemd2, Lgals1, Lgals12,
Lgr5, Lipt2, Lmln, Lmna, Lmo4, Lmod1, Lmod2, LOC100503496, Lpar1, Lratd1, Lrba, Lrch4, Lrig2, Lrp10, Lrp12, Lrrc10b, Lrrc20, Lrrc30, Lrrc73, Lrrc8b, Lrrfip1, Lrrfip2, Lrtm2, Lsm14a, Lsp1,
Ltb4r2, Lurap1l, Lyar, Lysmd3, Lztr1, Lzts2, Macf1, Macrod1, Macroh2a1, Maf1, Bap1, Magi3, Malat1, Maml3, Mamstr, Man1a2, Man2a2, Manf, Map1b, Map1lc3b, Map2k2, Map2k4, Map3k1, Map3k7cl, Map4k3,
Map4k5, Mapk4, Mapk6, Mapk8, Marchf7, Marchf8, Marcks, Mars2, Mast4, Matk, Mbd3, Mcl1, Mcrip2, Mcrs1, Me2, Mef2a, Mef2c, Megf10, Meig1, Mertk, Mettl21a, Mettl22, Mex3d, Mfng, Mfsd11,
Mgat3, Mgll, Mgme1, Mia2, Mical1, Midn, Mief1, Mindy1, Mios, Mir1901, Mir190a, Mir191, MIR193, Mir1931, Mir1941, Mir1942, Mir1945, Mir1968, Mir1a-1hg, Mir206, Mir219a-1, Mir22, Mir22hg, Mir23a, Mir24-2,
Mir27a, Mir2861, Mir3074-2, Mir3087, Mir3089, Mir339, Mir34a, Mir3960, Mir3971, Mir425, Mir491, Mir5134, Mir671, Mir677, Mir762, Mix23, Mks1, Mlycd, Mmaa, Mmd, Mob2, Mgat2, Mon1b, Mon2, Morc4,
Morf4l2, Mpc2, Mpp4, Mpzl1, Mreg, Mrgpre, Mrpl15, Mrpl23, Mrpl34, Mrpl40, Mrpl45, Mrpl48, Mrpl57, Mms19, Ms4a10, Msi2, Msl1, Psap, Mtcl1, Mtcl2, Mtfr1l, Mtmr1, Mtmr12, Mtmr4, Mtres1,
Mtss1, Mtss2, Mttp, Mtus1, Musk, Mustn1, Mxd4, Mxra7, Myadm, Mybph, Myef2, Myh10, Myh3, Myl12a, Myl12b, Myl6b, Myl9, Mylip, Mylpf, Mymk, Mymx, Myo10, Myo1d, Myo6, Myod1,
Myof, Myom2, Myom3, Mypn, Mysm1, N4bp1, N4bp2, N4bp3, Naa16, Naa50, Nab2, Nabp1, Naca, Nacc2, Nadk2, Nampt, Nanos1, Napa, Napepld, Nat9, Naxd, Nbea, Nbeal1, Nbeal2, Ncam1,
Ncbp2, Ncbp2as2, Nck1, Nckap1, Ncoa1, Ndfip1, Ndufa10, Ndufaf3, Neat1, Nedd4l, Neil1, Nes, Nexn, Nfat5, Nrf1, Nfe2l1, Nfil3, Nfkbil1, Ngly1, Nhlrc2, Nhlrc3, Nhlrc4, Niban2, Niban3, Nkain1, Nlrc3,
Nnt, Nol3, Nol4, Nol7, Nol9, Nomo1, Notch1, Notch2, Npas4, Npepps, Nr1d1, Nr1d2, Nr2c2, Nr2f6, Nr4a2, Nrcam, Nrep, Nsg2, Nt5dc3, Ntf5, Ntn1, Nuak1, Nub1, Nudt3, Nudt4,
Nudt8, Numb, Numbl, Nup85, Nus1, Nutf2, Nutf2-ps1, Nwd1, Nxn, Nxt1, Obsl1, Ocel1, Odc1, Ogfod3, Ola1, Onecut3, Optn, Or12j3, Orai1, Osbp, Osbpl2, Osbpl3, Osbpl5, Osbpl8, Osgin2,
Ost4, Otoa, Otop2, Otud1, Oxsm, P2rx5, P3h4, P4ha1, P4hb, Pacs2, Pacsin2, Padi3, Padi4, Padi6, Pafah1b1, Pak2, Pakap, Palm, Pank2, Pard3, Parp3, Patj, Patl1, Paxip1, Pbld2,
Pbx2, Pbx3, Pbxip1, Pcbp1, Pcbp2, Pcif1, Pcmtd1, Pcolce, Pcx, Pde7a, Pde8a, Pdgfb, Pdgfc, Pdia2, Pdia6, Pdlim1, Pdlim2, Pdlim3, Pdlim4, Pdlim7, Pdp1, Pdpk1, Peds1, Peli1, Per1,
Pet117, Pex7, Pfn1, Pgm2l1, Pgpep1l, Pgs1, Phf20, Phf20l1, Phf7, Phka1, Phkb, Phlda1, Phlda3, Phospho1, Pi4k2b, Pick1, Piezo1, Pigp, Pigq, Pigz, Pik3ip1, Pik3r1, Pim1, Pink1, Pip4k2a,
Pithd1, Pkia, Pkm, Pknox1, Pknox2, Pla2g15, Pla2r1, Plagl2, Plcb1, Plcd3, Plcg1, Plcl2, Plcxd1, Plcxd2, Pld1, Plekha7, Plekhb1, Plin4, Plk3, Plpp7, Plxna1, Plxna2, Pmepa1, Pmpca, Pnrc2,
Pofut1, Poldip2, Poldip3, Polg2, Poli, Poll, Polm, Polr2a, Polr2l, Popdc1, Popdc2, Pou3f1, Pou4f1, Ppard, Ppfia4, Ppfibp1, Ppia, Ppil4, Ppm1a, Ppp1r12a, Ppp1r13b, Ppp1r14b, Ppp1r18, Ppp2r5b, Ppp3ca,
Ppp3r1, Ppp4r1, Ppp4r1l-ps, Ppp4r2, Prag1, Prdm9, Prdx5, Prep, Prickle1, Prkaca, Prkag1, Prkag3, Prkar1a, Pkd1, Prkd3, Prl2a1, Prmt1, Proser1, Prpf39, Prpf40a, Prpf40b, Prr5, Prrt4, Prune1, Prune2,
Psat1, Psd, Psip1, Psma3, Psmd3, Pspn, Pten, Ptgir, Ptk2, Ptk7, Ptms, Ptov1, Ptp4a2, Ptpa, Ptpn21, Ptpn4, Ptprk, Pum2, Pura, Purb, Pus7, Pvalb, Pwwp3a, Pxdn, Pxk,
Pycr1, Pygm, Qki, Qpct, Qrfp, R3hdml, Rab10os, Rab11fip5, Rab22a, Rab23, Rab31, Rab33b, Rab40c, Rab44, Rab5b, Rab6a, Rad23b, Raf1, Rala, Ralb, Ralbp1, Ralgps2, Raly, Ramp1, Ranbp2,
Rap1b, Rap2b, Rapgef1, Rapgef3, Raph1, Rapsn, Rara, Rasa3, Rasal2, Rasgef1a, Rasgrp2, Rassf3, Rb1, Rbm20, Rbm24, Rbm7, Rcan1, Rcc2, Rce1, Rcor2, Rcor3, Reep5, Rela, Reno1, Repin1,
Retreg1, Rev1, Rfk, Rfx3, Rfx7, Rgcc, Rgmb, Rgs11, Rgs14, Rgs2, Rhno1, Rhobtb1, Rhod, Rhof, Rhoj, Rhou, Rimbp3, Ring1, Ripor1, Rnd3, Rnf103, Rnf11, Rnf111, Rnf121, Rnf126,
Rnf138, Rnf139, Rnf145, Rnf149, Rnf185, Rnf187, Rnf19a, Rnf227, Rnf7, Rnu11, Rnu12, Ro60, Rock2, Rorc, Rpl10a, Rpl18a, Rpl3, Rpl35, Rpl36, Rpl36al, Rprd2, Rps10, Rps20, Rps6, Rps6ka2,
Rps6kb1, Rps6kb2, Rpusd4, Rragd, Rras2, Rrbp1, Rrp15, Rsf1, Rtkn, Rufy1, Rufy2, Rundc3a, Runx1, Rxylt1, Ryr1, Ryr3, Cabp1, Sack1h, Samd4, Samd8, Sanbr, Sap30, Sav1, Sbk2, Scaf11,
Scarna2, Sccpdh, Scn5a, Scrib, Scrn1, Scrt1, Scx, Sdc4, Sec14l2, Sec16b, Sec61a2, Secisbp2l, Seh1l, Selenof, Selenoo, Sema3c, Sema3d, Sema4d, Sema6a, Sema6b, Sema6d, Serinc2, Sertad1, Sertad4, Setd1a,
Setd2, Setd5, Sez6, Aig1, Wbp4, Sfpq, Sfr1, Sft2d2, Sgcb, Sgms1, Sgms1os1, Sgpl1, Sh2d4a, Sh3bgrl3, Sh3bp5, Sh3glb1, Sharpin, Shb, Shisa2, Shisa4, Siah1a, Siah2, Sik1, Sike1, Sir2l1,
Sirt1, Ska3, Slc11a2, Slc12a4, Slc12a6, Slc16a1, Slc17a4, Slc17a7, Slc20a1, Slc22a23, Slc23a2, Slc25a24, Slc25a33, Slc25a39, Slc25a4, Slc29a1, Slc2a4, Slc30a5, Slc31a2, Slc33a1, Slc35a1, Slc35a5, Slc35d1, Slc35g1, Slc37a2,
Slc38a12, Slc39a10, Slc44a1, Slc44a4, Slc48a1, Slc4a7, Slc72a1, Slc9a2, Slc9a9, Slco1a6, Slf2, Slk, Smad2, Smad3, Smad7, Smap2, Smarcad1, Smarcc1, Smarcd3, Smg5, Smim10l1, Smim11, Smim13, Smim14, Smim20,
Smim38, Smim5, Smim7, Smoc2, Snai1, Snai2, Snap25, Snapin, Snhg15, Snn, Snora68, Snord2, Snord43, Snord49a, Snord49b, Snord65, Snx18, Snx24, Snx30, Snx5, Soat1, Sobp, Socs1, Sort1, Sox11,
Sp3, Sp3os, Spag9, Spart, Spata1, Spata32, Spata6, Spg11, Spg21, Spink4, Spire2, Spred1, Spry2, Spry4, Spsb2, Sptan1, Sqstm1, Srebf2, Srf, Srgap3, Srl, Srm, Srsf1, Srsf2, Srsf4,
Srsf5, Srsf6, Srsf9, Ss18, Ssbp2, Ssbp3, Ssbp4, Sspn, Ssx2ip, St3gal4, St7l, Stac3, Stag1, Stard13, Stc2, Stk11, Stk25, Stmn1, Ston2, Strn3, Stx8, Stxbp5, Styx, Sulf1, Sult2b1,
Sumo3, Supt5, Susd3, Susd6, Syn1, Sync, Syne3, Synj2, Synpo2l, Synrg, Syt12, Syt3, Tab2, Tac4, Taf4, Tagln2, Tanc1, Tanc2, Tapt1, Tas1r1, Tbc1d1, Tbc1d10b, Tbc1d7, Tbc1d8, Tbl1x,
Tbl1xr1, Tbl2, Tbx19, Tcf25, Tcf7, Tcte2, Tdrd3, Tead1, Tead4, Tedc2, Tent5b, Tet3, Tex2, Tfdp2, Tfeb, Tgfa, Tgfb2, Tgif1, Thbs1, Thpo, Tiam1, Tigar, Tigd5, Timp2, Tiparp,
Tjap1, Tle1, Tle2, Tle3, Tle4, Tle5, Tle6, Tlk1, Tlnrd1, Tm2d3, Tmcc3, Tmem109, Tmem119, Tmem120b, Tmem123, Tmem126a, Tmem131l, Tmem191, Tmem198b, Tmem200a, Tmem268, Tmem38a, Tmem40, Tmem64, Tmem79,
Tmem87b, Tmtc4, Tnc, Tnfrsf12a, Tnfrsf1b, Tnfsf15, Tnnc1, Tnni2, Tnnt1, Tnnt2, Tnnt3, Tnrc6c, Tns2, Tob1, Tomm20, Tonsl, Top6bl, Tor3a, Tpcn1, Tph2, Tpm2, Tpm4, Tpmt, Tppp3, Tprg1l,
Tpst2, Tpt1, Trabd, Tram1, Trappc1, Trappc3, Trerf1, Triap1, Trib1, Trim16, Trim27, Trim32, Trim37, Trim55, Trim72, Trim8, Trip12, Trmo, Trmt10a, Trmt112, Trmt2a, Trmt44, Trp53cor1, Trp53inp1, Trp53inp2,
Trpc2, Trpm4, Trub2, Tsc22d2, Tsc22d4, Tspan12, Tspan33, Tspan4, Tspan5, Ttc13, Ttc14, Ttc27, Ttc3, Ttc39c, Ttc7, Ttc9, Ttll7, Ttn, Tuba1b, Tuba1c, Tuba4a, Tubb2a, Tubb2b, Tubb3, Tubb4b,
Tubb6, Tubd1, Tulp4, Tusc1, Twf1, Twsg1, Txndc15, Txndc9, Txnl1, Txnrd1, Tysnd1, U05342, Uap1l1, Uba2, Uba3, Ubac1, Ubc, Ube2b, Ube2d1, Ube2d3, Ube2f, Ube2g2, Ube2i, Ube2j1, Ube2q1,
Ube2r2, Ublcp1, Ubp1, Ubqln2, Ubqln4, Ubr5, Ubtd1, Ubtd2, Ubtf, Uchl4, Uchl5, Ugcg, Ugp2, Ulk2, Unc45b, Unc5b, Unkl, Urod, Uso1, Usp12, Usp15, Usp20, Usp21, Usp28, Usp4,
Usp42, Usp43, Usp53, Usp6nl, Usp7, Utp14b, Utp23, Vamp3, Vamp4, Vangl2, Vars1, Vasp, Vcpip1, Vdac3, Vegfa, Vezt, Vgll3, Vma12, Vma21, Vps37a, Vps9d1, Vsir, Vwa1, Vwa2, Vwc2,
Wdr43, Wdr47, Wdtc1, Whrn, Wnt10b, Wnt9a, Wsb2, Wtap, Wwtr1, Xbp1, Xirp1, Xkr7, Xtbd1, Yaf2, Ypel2, Ypel3, Ypel5, Yrdc, Ywhab, Ywhah, Yy1, Zbed4, Zbtb1, Zbtb10, Zbtb12,
Zbtb14, Zbtb18, Zbtb2, Zbtb25, Zbtb42, Zbtb49, Zbtb8a, Zc3h4, Zc3h6, Zcchc14, Zdhhc5, Zeb1, Zeb1os1, Zfand5, Zfat, Zfp1, Zfp276, Zfp280d, Zfp292, Zfp3, Zfp318, Zfp326, Zfp367, Zfp36l1, Zfp36l2,
Zfp395, Zfp397, Zfp398, Zfp407, Zfp474, Zfp51, Zfp553, Zfp568, Zfp598, Zfp622, Zfp652os, Zfp691, Zfp746, Zfp777, Zfp800, Zfp809, Zfp827, Zfp839, Zfp869, Zfp9, Zfp91, Zfp938, Zfp963, Zgpat, Zhx2,
Zmiz1, Zmiz2, Zmym2, Zmym4, Zmynd19, Sp2, Zyg11b, Zyx, Zzz3

Gene set: TCF3 myocyte mm9
